Organism: Mus musculus
Source: MSigDB 2026.2.Mm, Mammalian Phenotype Ontology

Members (21):
Cc2d2a, Cdh23, Celsr1, Cib2, Cobl, Fgf10, Gpsm2, Grxcr1, Grxcr2, Igf1r, Mkks, Myo6, Osbpl2, Pax8, Pcdh15, Pdzd7, Ptk7, Rest, Tmprss3, Ush1g, Wdpcp

Gene set: MP_ABNORMAL_KINOCILIUM_MORPHOLOGY
any structural anomaly of the nonmotile primary cilium that is found at the apical surface of auditory receptor cells
Exact source: MP:0011060
